Organism: Homo sapiens
Source: Alliance of Genome Resources disease annotations
Evidence codes: IAGP association of genotype and phenotype; IEA electronic annotation

Associated genes (12):
- LRP6 (LDL receptor related protein 6): implicated via orthology, IEA based on Lrp6 (Mmu)
- CRIPTO (cripto, EGF-CFC family member): implicated via orthology, IEA based on tdgf1 (Dre)
- COL6A5 (collagen type VI alpha 5 chain): implicated, IAGP PMID:33974636
- RPGRIP1L (RPGRIP1 like): implicated, IAGP PMID:17558409
- CBS (cystathionine beta-synthase): implicated, IAGP PMID:12649066
- DYNC2I2 (dynein 2 intermediate chain 2): implicated via orthology, IEA based on dync2i2 (Dre)
- VANGL1 (VANGL planar cell polarity protein 1): implicated via orthology, IEA based on Vang (Dme), Vangl1 (Mmu) | implicated, IAGP
- MTHFR (methylenetetrahydrofolate reductase): implicated, IAGP PMID:8826441; IAGP | implicated via orthology, IEA based on Mthfr (Mmu)
- MTHFD1 (methylenetetrahydrofolate dehydrogenase, cyclohydrolase and formyltetrahydrofolate synthetase 1): implicated, IAGP PMID:25524527; IAGP; IAGP PMID:16315005
- VANGL2 (VANGL planar cell polarity protein 2): implicated, IAGP | implicated via orthology, IEA based on Vang (Dme), Vangl2 (Mmu)
- PAX3 (paired box 3): implicated via orthology, IEA based on Pax3 (Mmu)
- MTHFD1L (methylenetetrahydrofolate dehydrogenase (NADP+ dependent) 1 like): implicated via orthology, IEA based on Mthfd1l (Mmu) | implicated, IAGP PMID:19777576

Associated genes: implicated, IAGP (4):
FUZ, MTR, MTRR, TBXT

Further genes annotated to more specific terms (33):
- EFNA5 (ephrin A5)
- SLC7A2 (solute carrier family 7 member 2)
- ALX4 (ALX homeobox 4)
- ACTL6A (actin like 6A)
- FKBP8 (FKBP prolyl isomerase 8)
- GLI2 (GLI family zinc finger 2)
- SLC7A1 (solute carrier family 7 member 1)
- ZIC3 (Zic family zinc finger 3)
- TMEM216 (transmembrane protein 216)
- ACTL6B (actin like 6B)
- SUZ12 (SUZ12 polycomb repressive complex 2 subunit)
- MSX2 (msh homeobox 2)
- CEP55 (centrosomal protein 55)
- CC2D2A (coiled-coil and C2 domain containing 2A)
- APEX1 (apurinic/apyrimidinic endodeoxyribonuclease 1)
- RUNX1 (RUNX family transcription factor 1)
- NUAK2 (NUAK family kinase 2)
- SLC2A1 (solute carrier family 2 member 1)
- NOTCH3 (notch receptor 3)
- TMEM107 (transmembrane protein 107)
- PTCH1 (patched 1)
- ZBTB16 (zinc finger and BTB domain containing 16)
- MKS1 (MKS transition zone complex subunit 1)
- KIF14 (kinesin family member 14)
- FLVCR2 (FLVCR choline and putative heme transporter 2)
- TMEM67 (transmembrane protein 67)
- CECR2 (CECR2 histone acetyl-lysine reader)
- LMO4 (LIM domain only 4)
- CEP290 (centrosomal protein 290)
- RNF2 (ring finger protein 2)
- TRIM36 (tripartite motif containing 36)
- SLC7A3 (solute carrier family 7 member 3)
- GLI1 (GLI family zinc finger 1)

Disease: neural tube defect
A physical disorder characterized by incomplete closure of the neural tube.
Identifier: DOID:0080074
Synonyms: Acrania; acranias; craniorachischises; Craniorachischisis; developmental neural tube defects; Diastematomyelia
Parent terms: is a physical disorder; is a Nervous System Malformations
Child terms with annotated genes: parietal foramina (2); myelomeningocele (1); anencephaly (12); spina bifida (20); Encephalocele (10)
